Disease: Loeys-Dietz syndrome
Species: Saccharomyces cerevisiae S288C
Database: Alliance of Genome Resources disease annotations
Description: A syndrome that is characterized by increased risk of aortic aneurysm and dissection, elongated limbs, hypertelorism, bifid uvula and easy skin bruising due to mutations in TGFB3 that results in connective tissue defects.
Identifier: DOID:0050466
Synonyms: aortic and cerebral aneurysm with arterial tortuosity and skeletal manifestations; Loeys Dietz aortic aneurysm syndrome; Loeys Dietz syndrome, type 1A; Marfanoid disorder with craniosynostosis, type 2
Parent terms: is a autosomal dominant disease; is a Marfan syndrome; is a craniosynostosis; is a aortic aneurysm; is a Dissecting Aneurysm; is a Craniofacial Abnormalities
Evidence codes: ISS sequence or structural similarity

Associated genes (1):
- ORM2 (sphingolipid homeostasis protein ORM2): implicated, ISS based on ORMDL1 (Hsa) PMID:25860149
